# absent hypoglossal nerve

Organism: Mus musculus
Source: Mouse Genome Informatics, Mammalian Phenotype annotations of single-gene genotypes

absence of the motor nerve which innervates all the intrinsic and all but one of the extrinsic muscles of the tongue

Genes whose perturbation gives this phenotype (18):
- Actn4 (actinin alpha 4): Actn4<tm1a(EUCOMM)Wtsi>/Actn4<tm1a(EUCOMM)Wtsi>
- Atg16l1 (autophagy related 16 like 1): Atg16l1<tm1a(EUCOMM)Wtsi>/Atg16l1<tm1a(EUCOMM)Wtsi>
- Capza2 (capping actin protein of muscle Z-line subunit alpha 2): Capza2<tm1b(KOMP)Wtsi>/Capza2<tm1b(KOMP)Wtsi>
- Cbx6 (chromobox 6): Cbx6<tm1a(EUCOMM)Wtsi>/Cbx6<tm1a(EUCOMM)Wtsi>
- Chtop (chromatin target of PRMT1): Chtop<tm1a(EUCOMM)Wtsi>/Chtop<tm1a(EUCOMM)Wtsi>
- Cmip (c-Maf inducing protein): Cmip<tm1a(EUCOMM)Wtsi>/Cmip<tm1a(EUCOMM)Wtsi>
- D930028M14Rik (RIKEN cDNA D930028M14 gene): D930028M14Rik<tm1a(EUCOMM)Wtsi>/D930028M14Rik<tm1a(EUCOMM)Wtsi>
- Dbn1 (drebrin 1): Dbn1<tm1b(KOMP)Wtsi>/Dbn1<tm1b(KOMP)Wtsi>
- H13 (histocompatibility 13): H13<tm1b(KOMP)Wtsi>/H13<tm1b(KOMP)Wtsi>
- Hmgxb3 (HMG box domain containing 3): Hmgxb3<tm1a(EUCOMM)Wtsi>/Hmgxb3<tm1a(EUCOMM)Wtsi>
- Kifbp (kinesin family binding protein): Kifbp<tm1a(KOMP)Wtsi>/Kifbp<tm1a(KOMP)Wtsi>
- Ltap1 (lipid transport auxiliary protein 1): 4933434E20Rik<tm1a(EUCOMM)Wtsi>/4933434E20Rik<tm1a(EUCOMM)Wtsi>
- Nsun2 (NOL1/NOP2/Sun domain family member 2): Nsun2<tm1a(EUCOMM)Wtsi>/Nsun2<tm1a(EUCOMM)Wtsi>
- Prrc2b (proline-rich coiled-coil 2B): Prrc2b<tm1a(EUCOMM)Wtsi>/Prrc2b<tm1a(EUCOMM)Wtsi>
- Psph (phosphoserine phosphatase): Psph<tm1a(EUCOMM)Hmgu>/Psph<tm1a(EUCOMM)Hmgu>
- Rpgrip1l (Rpgrip1-like): Rpgrip1l<tm1a(EUCOMM)Wtsi>/Rpgrip1l<tm1a(EUCOMM)Wtsi>
- Sh3pxd2a (SH3 and PX domains 2A): Sh3pxd2a<tm1b(EUCOMM)Wtsi>/Sh3pxd2a<tm1b(EUCOMM)Wtsi>
- Unk (unkempt family zinc finger): Unk<tm1a(KOMP)Wtsi>/Unk<tm1a(KOMP)Wtsi>

Identifier: MP:0013835
Synonyms: absent CN-XII
Parent terms: is a abnormal hypoglossal nerve morphology
